# Angiosarcoma

Organism: Homo sapiens
Source: miEAA, MNDR precursor

microRNAs (528):
hsa-let-7a-1, hsa-let-7a-2, hsa-let-7a-3, hsa-let-7b, hsa-let-7c, hsa-let-7d, hsa-let-7e, hsa-let-7f-1, hsa-let-7f-2, hsa-let-7g, hsa-let-7i, hsa-mir-1-1, hsa-mir-1-2, hsa-mir-100, hsa-mir-101-1, hsa-mir-101-2, hsa-mir-103a-1, hsa-mir-103a-2, hsa-mir-103b-1, hsa-mir-103b-2, hsa-mir-105-1, hsa-mir-105-2, hsa-mir-106a, hsa-mir-106b, hsa-mir-107,
hsa-mir-10a, hsa-mir-10b, hsa-mir-1179, hsa-mir-1181, hsa-mir-1183, hsa-mir-1202, hsa-mir-1207, hsa-mir-122, hsa-mir-1224, hsa-mir-1227, hsa-mir-1228, hsa-mir-1229, hsa-mir-1231, hsa-mir-1233-1, hsa-mir-1233-2, hsa-mir-1234, hsa-mir-124-1, hsa-mir-124-2, hsa-mir-124-3, hsa-mir-1245a, hsa-mir-1245b, hsa-mir-1246, hsa-mir-1249, hsa-mir-1256, hsa-mir-1258,
hsa-mir-125a, hsa-mir-125b-1, hsa-mir-125b-2, hsa-mir-126, hsa-mir-1260a, hsa-mir-1266, hsa-mir-127, hsa-mir-1271, hsa-mir-1273c, hsa-mir-1275, hsa-mir-128-1, hsa-mir-128-2, hsa-mir-1285-1, hsa-mir-1285-2, hsa-mir-1286, hsa-mir-129-1, hsa-mir-129-2, hsa-mir-1290, hsa-mir-1293, hsa-mir-1296, hsa-mir-1297, hsa-mir-1299, hsa-mir-1301, hsa-mir-1302-1, hsa-mir-1302-2,
hsa-mir-1302-3, hsa-mir-1302-4, hsa-mir-1302-5, hsa-mir-1302-6, hsa-mir-1302-7, hsa-mir-1302-8, hsa-mir-1303, hsa-mir-1305, hsa-mir-130a, hsa-mir-130b, hsa-mir-132, hsa-mir-1322, hsa-mir-1323, hsa-mir-133a-1, hsa-mir-133a-2, hsa-mir-134, hsa-mir-135a-1, hsa-mir-135a-2, hsa-mir-135b, hsa-mir-136, hsa-mir-137, hsa-mir-138-1, hsa-mir-138-2, hsa-mir-139, hsa-mir-140,
hsa-mir-141, hsa-mir-142, hsa-mir-143, hsa-mir-144, hsa-mir-145, hsa-mir-1469, hsa-mir-146a, hsa-mir-146b, hsa-mir-1471, hsa-mir-147a, hsa-mir-147b, hsa-mir-148a, hsa-mir-148b, hsa-mir-149, hsa-mir-150, hsa-mir-151a, hsa-mir-151b, hsa-mir-152, hsa-mir-153-1, hsa-mir-153-2, hsa-mir-154, hsa-mir-155, hsa-mir-15a, hsa-mir-15b, hsa-mir-16-1,
hsa-mir-16-2, hsa-mir-17, hsa-mir-181a-1, hsa-mir-181a-2, hsa-mir-181b-1, hsa-mir-181b-2, hsa-mir-181c, hsa-mir-181d, hsa-mir-182, hsa-mir-1827, hsa-mir-183, hsa-mir-184, hsa-mir-185, hsa-mir-186, hsa-mir-187, hsa-mir-188, hsa-mir-18a, hsa-mir-18b, hsa-mir-1909, hsa-mir-190a, hsa-mir-190b, hsa-mir-191, hsa-mir-1915, hsa-mir-192, hsa-mir-193a,
hsa-mir-193b, hsa-mir-194-1, hsa-mir-194-2, hsa-mir-195, hsa-mir-196a-1, hsa-mir-196a-2, hsa-mir-196b, hsa-mir-197, hsa-mir-198, hsa-mir-199a-1, hsa-mir-199a-2, hsa-mir-199b, hsa-mir-19a, hsa-mir-19b-1, hsa-mir-19b-2, hsa-mir-200a, hsa-mir-200b, hsa-mir-200c, hsa-mir-202, hsa-mir-204, hsa-mir-205, hsa-mir-206, hsa-mir-208a, hsa-mir-208b, hsa-mir-20a,
hsa-mir-20b, hsa-mir-21, hsa-mir-210, hsa-mir-211, hsa-mir-2110, hsa-mir-212, hsa-mir-214, hsa-mir-215, hsa-mir-216a, hsa-mir-216b, hsa-mir-217, hsa-mir-218-1, hsa-mir-218-2, hsa-mir-22, hsa-mir-221, hsa-mir-222, hsa-mir-223, hsa-mir-224, hsa-mir-2355, hsa-mir-23a, hsa-mir-23b, hsa-mir-24-1, hsa-mir-24-2, hsa-mir-25, hsa-mir-26a-1,
hsa-mir-26a-2, hsa-mir-26b, hsa-mir-27a, hsa-mir-27b, hsa-mir-28, hsa-mir-2861, hsa-mir-296, hsa-mir-297, hsa-mir-298, hsa-mir-299, hsa-mir-29a, hsa-mir-29b-1, hsa-mir-29b-2, hsa-mir-29c, hsa-mir-300, hsa-mir-301a, hsa-mir-301b, hsa-mir-302a, hsa-mir-302b, hsa-mir-302c, hsa-mir-302d, hsa-mir-302e, hsa-mir-302f, hsa-mir-30a, hsa-mir-30b,
hsa-mir-30c-1, hsa-mir-30c-2, hsa-mir-30d, hsa-mir-30e, hsa-mir-31, hsa-mir-3130-1, hsa-mir-3130-2, hsa-mir-3148, hsa-mir-3151, hsa-mir-3163, hsa-mir-3179-1, hsa-mir-3179-2, hsa-mir-3179-3, hsa-mir-3186, hsa-mir-3196, hsa-mir-32, hsa-mir-320a, hsa-mir-320b-1, hsa-mir-320b-2, hsa-mir-320c-1, hsa-mir-320c-2, hsa-mir-320d-1, hsa-mir-320d-2, hsa-mir-320e, hsa-mir-323a,
hsa-mir-323b, hsa-mir-324, hsa-mir-325, hsa-mir-326, hsa-mir-328, hsa-mir-329-1, hsa-mir-329-2, hsa-mir-330, hsa-mir-331, hsa-mir-335, hsa-mir-337, hsa-mir-338, hsa-mir-339, hsa-mir-33a, hsa-mir-33b, hsa-mir-340, hsa-mir-342, hsa-mir-345, hsa-mir-346, hsa-mir-34a, hsa-mir-34b, hsa-mir-34c, hsa-mir-361, hsa-mir-362, hsa-mir-363,
hsa-mir-365a, hsa-mir-365b, hsa-mir-367, hsa-mir-369, hsa-mir-370, hsa-mir-371a, hsa-mir-372, hsa-mir-373, hsa-mir-374a, hsa-mir-374b, hsa-mir-375, hsa-mir-376a-1, hsa-mir-376a-2, hsa-mir-376b, hsa-mir-376c, hsa-mir-377, hsa-mir-378a, hsa-mir-378b, hsa-mir-378c, hsa-mir-378d-1, hsa-mir-378d-2, hsa-mir-378e, hsa-mir-378f, hsa-mir-378g, hsa-mir-378h,
hsa-mir-378i, hsa-mir-379, hsa-mir-381, hsa-mir-382, hsa-mir-383, hsa-mir-384, hsa-mir-3940, hsa-mir-409, hsa-mir-410, hsa-mir-411, hsa-mir-421, hsa-mir-422a, hsa-mir-423, hsa-mir-424, hsa-mir-425, hsa-mir-4257, hsa-mir-429, hsa-mir-4306, hsa-mir-431, hsa-mir-432, hsa-mir-433, hsa-mir-448, hsa-mir-449a, hsa-mir-449b, hsa-mir-449c,
hsa-mir-450a-1, hsa-mir-450a-2, hsa-mir-450b, hsa-mir-451a, hsa-mir-451b, hsa-mir-452, hsa-mir-454, hsa-mir-455, hsa-mir-483, hsa-mir-484, hsa-mir-485, hsa-mir-487a, hsa-mir-487b, hsa-mir-488, hsa-mir-489, hsa-mir-490, hsa-mir-491, hsa-mir-492, hsa-mir-493, hsa-mir-494, hsa-mir-495, hsa-mir-497, hsa-mir-498, hsa-mir-499a, hsa-mir-499b,
hsa-mir-500a, hsa-mir-500b, hsa-mir-501, hsa-mir-502, hsa-mir-503, hsa-mir-504, hsa-mir-505, hsa-mir-506, hsa-mir-507, hsa-mir-508, hsa-mir-509-1, hsa-mir-509-2, hsa-mir-509-3, hsa-mir-510, hsa-mir-512-1, hsa-mir-512-2, hsa-mir-513a-1, hsa-mir-513a-2, hsa-mir-513b, hsa-mir-513c, hsa-mir-514a-1, hsa-mir-514a-2, hsa-mir-514a-3, hsa-mir-515-1, hsa-mir-515-2,
hsa-mir-516a-1, hsa-mir-516a-2, hsa-mir-516b-1, hsa-mir-516b-2, hsa-mir-517a, hsa-mir-517c, hsa-mir-518a-1, hsa-mir-518a-2, hsa-mir-518b, hsa-mir-518c, hsa-mir-518e, hsa-mir-518f, hsa-mir-519a-1, hsa-mir-519a-2, hsa-mir-519b, hsa-mir-519c, hsa-mir-519d, hsa-mir-519e, hsa-mir-520a, hsa-mir-520b, hsa-mir-520c, hsa-mir-520d, hsa-mir-520e, hsa-mir-520f, hsa-mir-520g,
hsa-mir-520h, hsa-mir-521-1, hsa-mir-521-2, hsa-mir-522, hsa-mir-523, hsa-mir-524, hsa-mir-525, hsa-mir-526a-1, hsa-mir-526a-2, hsa-mir-526b, hsa-mir-527, hsa-mir-532, hsa-mir-539, hsa-mir-542, hsa-mir-544a, hsa-mir-544b, hsa-mir-548a-1, hsa-mir-548a-2, hsa-mir-548a-3, hsa-mir-548b, hsa-mir-548c, hsa-mir-548d-1, hsa-mir-548d-2, hsa-mir-550a-1, hsa-mir-550a-2,
hsa-mir-550a-3, hsa-mir-550b-1, hsa-mir-550b-2, hsa-mir-551a, hsa-mir-552, hsa-mir-557, hsa-mir-561, hsa-mir-564, hsa-mir-567, hsa-mir-569, hsa-mir-570, hsa-mir-571, hsa-mir-572, hsa-mir-574, hsa-mir-575, hsa-mir-577, hsa-mir-583, hsa-mir-584, hsa-mir-590, hsa-mir-591, hsa-mir-592, hsa-mir-593, hsa-mir-595, hsa-mir-596, hsa-mir-598,
hsa-mir-599, hsa-mir-601, hsa-mir-602, hsa-mir-603, hsa-mir-605, hsa-mir-608, hsa-mir-610, hsa-mir-612, hsa-mir-614, hsa-mir-615, hsa-mir-616, hsa-mir-617, hsa-mir-621, hsa-mir-622, hsa-mir-624, hsa-mir-625, hsa-mir-628, hsa-mir-629, hsa-mir-630, hsa-mir-632, hsa-mir-633, hsa-mir-636, hsa-mir-637, hsa-mir-638, hsa-mir-640,
hsa-mir-642a, hsa-mir-642b, hsa-mir-646, hsa-mir-647, hsa-mir-648, hsa-mir-650, hsa-mir-652, hsa-mir-655, hsa-mir-657, hsa-mir-658, hsa-mir-659, hsa-mir-660, hsa-mir-661, hsa-mir-663a, hsa-mir-663b, hsa-mir-668, hsa-mir-671, hsa-mir-675, hsa-mir-7-1, hsa-mir-7-2, hsa-mir-7-3, hsa-mir-708, hsa-mir-711, hsa-mir-718, hsa-mir-744,
hsa-mir-758, hsa-mir-760, hsa-mir-765, hsa-mir-766, hsa-mir-767, hsa-mir-873, hsa-mir-874, hsa-mir-885, hsa-mir-9-1, hsa-mir-9-2, hsa-mir-9-3, hsa-mir-922, hsa-mir-92a-1, hsa-mir-92a-2, hsa-mir-92b, hsa-mir-93, hsa-mir-933, hsa-mir-938, hsa-mir-941-1, hsa-mir-941-3, hsa-mir-941-4, hsa-mir-942, hsa-mir-944, hsa-mir-95, hsa-mir-96,
hsa-mir-98, hsa-mir-99a, hsa-mir-99b
